Organism: Homo sapiens
Source: miEAA, NPInter mature

microRNAs (7):
- hsa-miR-3144-3p
- hsa-miR-3189-3p
- hsa-miR-370-3p
- hsa-miR-4256
- hsa-miR-4283
- hsa-miR-4292
- hsa-miR-513a-3p

microRNA set: CDRT1
